# BL2241 (NUP214)

Organism: Homo sapiens
Source: Harmonizome dataset NURSA Protein Complexes
Set type: protein complex
Association: protein-protein complex associations by identification of protein in complex recovered using IP-MS
Measurement: protein complex by immuno-precipitation followed by mass spectrometry

Genes (44):
- TRPM1 (transient receptor potential cation channel subfamily M member 1)
- NUCLEOLIN (nucleolin multifunctional protein)
- CEMIP2 (cell migration inducing hyaluronidase 2)
- PYGL (glycogen phosphorylase L)
- SPATA31G1 (SPATA31 subfamily G member 1)
- VIM (vimentin)
- CPD (carboxypeptidase D)
- PDHX (pyruvate dehydrogenase complex component X)
- HNRNPU (heterogeneous nuclear ribonucleoprotein U)
- HSPA6 (heat shock protein family A (Hsp70) member 6)
- POLG2 (DNA polymerase gamma 2, accessory subunit)
- HSPA5 (heat shock protein family A (Hsp70) member 5)
- MOV10L1 (Mov10 like RNA helicase 1)
- HSP90AB1 (heat shock protein 90 alpha family class B member 1)
- NUMA1 (nuclear mitotic apparatus protein 1)
- ANK2 (ankyrin 2)
- HSPA8 (heat shock protein family A (Hsp70) member 8)
- MYH9 (myosin heavy chain 9)
- TUBB6 (tubulin beta 6 class V)
- MAD1L1 (mitotic arrest deficient 1 like 1)
- TOP2A (DNA topoisomerase II alpha)
- HSPA1L (heat shock protein family A (Hsp70) member 1 like)
- HNRNPA0 (heterogeneous nuclear ribonucleoprotein A0)
- TUBB4B (tubulin beta 4B class IVb)
- TRIM39 (tripartite motif containing 39)
- TUBA3E (tubulin alpha 3e)
- ATP12A (ATPase H+/K+ transporting non-gastric alpha2 subunit)
- LMNA (lamin A/C)
- PBRM1 (polybromo 1)
- NPM1 (nucleophosmin 1)
- DLAT (dihydrolipoamide S-acetyltransferase)
- PIGX (phosphatidylinositol glycan anchor biosynthesis class X)
- FLNA (filamin A)
- RBBP7 (RB binding protein 7, chromatin remodeling factor)
- CUEDC2 (CUE domain containing 2)
- SHANK1 (SH3 and multiple ankyrin repeat domains 1)
- TUBB2A (tubulin beta 2A class IIa)
- HNRNPK (heterogeneous nuclear ribonucleoprotein K)
- TUBB (tubulin beta class I)
- FETUB (fetuin B)
- SMG6 (SMG6 nonsense mediated mRNA decay factor)
- RPL11 (ribosomal protein L11)
- SIK1 (salt inducible kinase 1)
- DLST (dihydrolipoamide S-succinyltransferase)
